Curated Gene Ontology annotations of one organism
Evidence codes: ISS sequence or structural similarity

proton-transporting ATP synthase complex (cellular component, GO:0045259)
- MT-ATP8 (ATP synthase protein 8): part of, ISS

Organism: Cervus elaphus hippelaphus
